# synapse

Organism: Caenorhabditis elegans
Source: Gene Ontology annotations
Aspect: cellular component
Evidence codes: EXP inferred from experiment; IBA biological aspect of ancestor; IC inferred by curator; IDA direct assay; IEA electronic annotation; ISS sequence or structural similarity

The junction between an axon of one neuron and a dendrite of another neuron, a muscle fiber or a glial cell. As the axon approaches the synapse it enlarges into a specialized structure, the presynaptic terminal bouton, which contains mitochondria and synaptic vesicles. At the tip of the terminal bouton is the presynaptic membrane; facing it, and separated from it by a minute cleft (the synaptic cleft) is a specialized area of membrane on the receiving cell, known as the postsynaptic membrane. In response to the arrival of nerve impulses, the presynaptic terminal bouton secretes molecules of neurotransmitters into the synaptic cleft. These diffuse across the cleft and transmit the signal to the postsynaptic membrane.

Genes annotated directly (67):
- cebp-1 (CCAAT/enhancer-binding protein homolog 1): located in, IDA PMID:19737525; IEA
- unc-13 (Phorbol ester/diacylglycerol-binding protein unc-13;Protein kinase C): located in, IDA PMID:11029047
- cpx-1 (Putative complexin-1): located in, IDA PMID:21215634; IEA
- magi-1 (Guanylate kinase;Membrane-associated guanylate kinase, WW and PDZ domain-containing protein 2;PDZ domain-containing protein): located in, IDA PMID:19242552
- cdk-5 (Cyclin-dependent-like kinase 5): located in, IDA PMID:20510931
- gab-1 (Gamma-aminobutyric acid receptor subunit beta): located in, IC PMID:12421359
- syd-2 (Liprin-alpha): located in, IDA PMID:10517634; IEA
- rae-1 (mRNA export factor rae-1): located in, EXP PMID:22357847; IEA
- syd-1 (Rho GTPase-activating protein syd-1): located in, IDA PMID:12379863; IEA
- ced-3 (Cell death protein 3 subunit p17): located in, EXP PMID:26074078; IEA
- madd-4 (Protein madd-4): located in, EXP PMID:24896188; IEA
- acr-15 (Acetylcholine receptor subunit alpha-type acr-15): located in, IC PMID:11967372
- ric-7 (CRAL-TRIO domain-containing protein;DUF1336 domain-containing protein;uncharacterized protein): located in, IDA PMID:22275875
- acr-11 (AcetylCholine Receptor): located in, IC PMID:11967372
- rbf-1 (Rabphilin-1): is active in, IBA | located in, IEA
- rig-6 (Contactin rig-6): located in, IDA PMID:23123963; IEA
- syg-1 (Ig-like domain-containing protein;Synaptogenesis protein syg-1): located in, IDA PMID:12628183; IDA PMID:18675916; EXP PMID:24485456; IEA
- oig-4 (Immunoglobulin domain-containing protein oig-4): located in, EXP PMID:21252855; IEA
- nlg-1 (Carboxylesterase type B domain-containing protein;Neuroligin-1): is active in, IBA | located in, IDA PMID:18255029; IDA PMID:20083577; EXP PMID:26028574; EXP PMID:26028575; 1 more
- strd-1 (STE20-related kinase adapter protein strd-1): located in, IDA PMID:20023164; IEA
- unc-31 (Calcium-dependent secretion activator): located in, IDA PMID:17553987; IEA
- daf-28 (uncharacterized protein): located in, IDA PMID:25048458
- rpm-1 (E3 ubiquitin-protein ligase rpm-1): located in, IDA PMID:10839353; IDA PMID:19737525
- mak-2 (MAP kinase-activated protein kinase mak-2): located in, IDA PMID:19737525; IEA
- unc-38 (Acetylcholine receptor subunit alpha-type unc-38): located in, IDA PMID:10461217
- sup-1 (Protein SUP-1): located in, IDA (part of cholinergic neuron) PMID:23051648; IEA
- cla-1 (Protein clarinet): located in, EXP PMID:29160205; IEA
- lgc-57 (Glycine receptor subunit beta-type 4): located in, ISS; IEA
- gpa-5 (Guanine nucleotide-binding protein alpha-5 subunit): located in, IDA PMID:15342507
- unc-57 (Endophilin-A homolog): located in, EXP PMID:14622579; EXP PMID:18094048; EXP PMID:21029864; IEA
- ced-9 (Apoptosis regulator ced-9): located in, EXP PMID:26074078; IEA
- glo-4 (X-linked retinitis pigmentosa GTPase regulator homolog): located in, IDA PMID:17698012
- emb-27 (Cell division cycle protein 16 homolog): located in, IDA PMID:24321454; IEA
- apa-2 (AP-2 complex subunit alpha): located in, IDA PMID:16049479
- dlk-1 (Mitogen-activated protein kinase kinase kinase dlk-1): located in, IDA PMID:15707898; EXP PMID:18224716; EXP PMID:23141066; IEA
- cam-1 (Tyrosine-protein kinase receptor cam-1): located in, EXP PMID:15944127; IEA
- cni-1 (Protein cornichon homolog 1): located in, IDA PMID:24094107; IDA (part of AVA) PMID:24094107; IEA
- ida-1 (Receptor-type tyrosine-protein phosphatase-like ida-1): is active in, IBA | located in, IDA PMID:15044551
- dpy-23 (AP-2 complex subunit mu): located in, IDA PMID:19047463
- cha-1 (Choline O-acetyltransferase): located in, IDA PMID:11245684
- unc-29 (Acetylcholine receptor subunit beta-type unc-29): located in, IDA PMID:10461217
- unc-10 (Rab-3-interacting molecule unc-10): located in, IDA (part of DB neuron; part of axon) PMID:22699897; IEA
- clr-1 (Receptor-type tyrosine-protein phosphatase;protein-tyrosine-phosphatase): located in, EXP PMID:29742100; IEA
- dyn-1 (Dynamin): is active in, IBA | located in, IDA PMID:11483962; IDA PMID:9802908
- ptp-3 (Tyrosine-protein phosphatase Lar-like;protein-tyrosine-phosphatase): located in, IDA PMID:16107639; IEA
- cho-1 (High-affinity choline transporter 1): located in, IDA PMID:16763028; IDA PMID:17603106
- pde-4 (Phosphodiesterase;putative 3',5'-cyclic-AMP phosphodiesterase pde-4): located in, IDA PMID:16624912
- tbh-1 (Tyramine beta-hydroxylase): located in, IDA PMID:15848803
- snt-1 (C2 domain-containing protein;Synaptotagmin-1): located in, IDA PMID:11717359; IDA PMID:15044551; IDA PMID:17321753; IEA
- ric-4 (Synaptosomal-associated protein): located in, IDA PMID:14529613
- sad-1 (Serine/threonine kinase SAD-1): located in, EXP PMID:20023164; IEA
- unc-116 (Kinesin heavy chain): located in, IDA PMID:24360545
- unc-41 (Putative stoned B-like protein): located in, IDA PMID:18166656; IEA
- syg-2 (Nephrin;Synaptogenesis protein syg-2): located in, EXP PMID:24485456; IEA
- ppm-1.A (Protein phosphatase ppm-1.A): located in, EXP PMID:21968191; IEA
- rig-3 (Neuronal immunoglobulin domain-containing protein rig-3): located in, IDA PMID:21745641; IEA
- lev-10 (CUB domain-containing protein): located in, IDA PMID:15457263
- egl-8 (1-phosphatidylinositol 4,5-bisphosphate phosphodiesterase;1-phosphatidylinositol 4,5-bisphosphate phosphodiesterase beta egl-8;Phosphoinositide phospholipase C): located in, EXP PMID:10571227; IEA
- sol-1 (Suppressor of lurcher protein 1): located in, IDA PMID:11738032; IEA
- fsn-1 (F-box/SPRY domain-containing protein 1): is active in, IBA | located in, IEA
- egl-1 (Programmed cell death activator egl-1): located in, EXP PMID:26074078; IEA
- unc-17 (Vesicular acetylcholine transporter unc-17): located in, IDA PMID:11099459; IDA PMID:11245684
- glr-1 (Glutamate receptor 1): located in, EXP PMID:17671168; IDA (part of interneuron; part of ventral nerve cord) PMID:22252129; IDA (part of AVA) PMID:24094107; IEA
- pitp-1 (DDHD domain-containing protein): located in, IDA PMID:21502506
- slo-1 (BK channel;Calcium-activated potassium channel slo-1): located in, IDA PMID:11738032; IEA
- lin-10 (Protein lin-10): located in, IDA PMID:15647374; EXP PMID:17671168; IEA
- unc-26 (Synaptojanin): located in, IDA PMID:14622579; EXP PMID:18094048; EXP PMID:21029864; EXP PMID:25918845; 1 more

Genes annotated directly: located in, IEA (80):
abts-1, ace-1, acr-17, acr-18, acr-20, acr-23, aex-3, atx-3, cab-1, cat-2, cdka-1, cle-1, cup-4, des-2, dgk-1, dhc-1, dkf-1, dop-1, dop-2, dop-5, dop-6, dys-1, eat-4, egl-3, exp-1,
glr-7, goa-1, gpb-2, hum-7, itsn-1, kel-8, kqt-1, kqt-3, lev-9, lgc-1, lgc-10, lgc-11, lgc-12, lgc-13, lgc-14, lgc-15, lgc-16, lgc-17, lgc-18, lgc-19, lgc-25, lgc-26, lgc-29, lgc-30, lgc-31,
lgc-5, lgc-6, lgc-7, lgc-8, lgc-9, lis-1, nab-1, nid-1, nud-2, octr-1, pbo-5, pbo-6, ptrg-1, ric-3, rpy-1, ser-3, ser-6, ser-7, snap-29, snb-1, snn-1, tag-89, tbc-7, tyra-3, unc-18,
unc-32, unc-37, unc-64, unc-75, Y57G11C.22

Genes annotated directly: is active in, IBA (25):
C16C2.4 cpb-1 cpb-3 dyb-1 gar-1 gar-2 gar-3 gex-2 git-1 itx-1 kdin-1 lin-7 lon-2 maph-1.1 maph-1.2 maph-1.3 mod-5 nlr-1 rig-1 rig-4 sec-8 snt-4 snt-6 T19D12.6 T27E4.1

Further genes annotated to more specific terms (166):
abi-1, acc-1, acc-2, acc-3, acc-4, acr-10, acr-14, acr-16, acr-19, acr-2, acr-21, acr-24, acr-25, acr-3, acr-5, acr-6, acr-7, acr-8, acr-9, add-1, add-2, aex-4, aex-6, alfa-1, apd-3,
arl-8, asic-1, atg-9, avr-14, avr-15, bam-2, best-1, bug-1, C18B2.5, casy-1, cat-1, ccb-1, clic-1, col-99, dat-1, dbn-1, deg-3, DH11.5, dhhc-14, dlg-1, dlgr-1, dnj-14, dop-3, dop-4, eat-17,
eat-2, efk-1, egl-21, egl-36, elks-1, elp-1, F35H10.10, F41H10.4, fat-3, flwr-1, glc-1, glc-2, glc-4, glr-2, glr-3, glr-4, glr-5, glr-6, gopc-1, hen-1, hipr-1, hlb-1, inpp-5K, lev-1, lev-8,
lgc-20, lgc-21, lgc-22, lgc-23, lgc-24, lgc-27, lgc-28, lgc-32, lgc-33, lgc-34, lgc-35, lgc-36, lgc-37, lgc-38, lgc-39, lgc-4, lgc-40, lgc-41, lgc-42, lgc-43, lgc-44, lgc-45, lgc-46, lgc-47, lgc-48,
lgc-49, lgc-50, lgc-51, lgc-52, lgc-53, lgc-54, lgc-55, lgc-56, lgc-58, lin-46, lnp-1, lpd-3, mctp-1, mfsd-6, mgl-2, mig-10, moc-1, mod-1, molo-1, nmr-2, nrx-1, nsy-1, oxi-1, pde-2, pkc-1,
ppm-2, rab-10, rab-3, rab-5, rbg-2, rsy-1, sam-4, shn-1, shw-1, shw-3, slc-17.1, snf-6, sng-1, snpn-1, snt-2, snt-3, snt-5, sph-1, sphk-1, stg-1, syx-17, syx-7, T14E8.2, tbc-2, ten-1,
tom-1, unc-104, unc-11, unc-122, unc-16, unc-2, unc-43, unc-46, unc-47, unc-63, uncp-18, vglu-2, vglu-3, vha-10, VM106R.1, wsp-1

Identifier: GO:0045202
Synonyms: synaptic junction
Parent terms: is a cell junction
Child terms with annotated genes: neuromuscular junction (17); excitatory synapse (5); synaptic membrane (85); presynapse (111); postsynapse (115); glutamatergic synapse (6); cholinergic synapse (6); GABA-ergic synapse (7); neuron to neuron synapse (25)
